Organism: Saccharomyces cerevisiae S288C
Source: Alliance of Genome Resources disease annotations
Evidence codes: IEA electronic annotation

Associated genes (2):
- RRD1 (peptidylprolyl isomerase RRD1): implicated via orthology, IEA based on PTPA (Hsa), Ptpa (Dme)
- RRD2 (peptidylprolyl isomerase RRD2): implicated via orthology, IEA based on PTPA (Hsa), Ptpa (Dme)

Disease: Parkinson's disease 25
An early-onset Parkinson's disease characterized by mild to moderately impaired intellectual development that has material basis in homozygous or compound heterozygous mutation in the PTPA gene on chromosome 9q34.11.
Identifier: DOID:0070486
Synonyms: autosomal recessive early-onset Parkinson disease 25 with impaired intellectual development; PARK25
Parent terms: is a autosomal recessive disease; is a early-onset Parkinson's disease; is a intellectual disability
